Organism: Homo sapiens
Source: miEAA, miRTarBase mature

microRNAs (17):
- hsa-miR-1229-3p
- hsa-miR-204-5p
- hsa-miR-211-5p
- hsa-miR-3074-5p
- hsa-miR-335-5p
- hsa-miR-3667-3p
- hsa-miR-370-3p
- hsa-miR-3938
- hsa-miR-4668-5p
- hsa-miR-4698
- hsa-miR-4755-5p
- hsa-miR-5006-3p
- hsa-miR-548c-3p
- hsa-miR-551b-5p
- hsa-miR-623
- hsa-miR-6893-3p
- hsa-miR-8063

microRNA set: CPT1B
